Organism: Nakaseomyces glabratus CBS 138
Source: Gene Ontology annotations
Aspect: molecular function
Evidence codes: IEA electronic annotation

Genes annotated directly (1):
- CAGL0K07073g: enables, IEA

GO term: chloride:monoatomic cation symporter activity
Enables the transfer of a solute or solutes from one side of a membrane to the other according to the reaction: cation(out) + Cl-(out) = cation(in) + Cl-(in).
Identifier: GO:0015377
Parent terms: is a chloride transmembrane transporter activity; is a monoatomic anion:monoatomic cation symporter activity
